Organism: Mus musculus
Source: RegNetwork

Targets (8):
- Ddx50 (DExD box helicase 50)
- Nrxn3 (neurexin III)
- Bmal1 (basic helix-loop-helix ARNT like 1)
- Ctcf (CCCTC-binding factor)
- Tmeff2 (transmembrane protein with EGF-like and two follistatin-like domains 2)
- Cert1 (ceramide transporter 1)
- Myom1 (myomesin 1)
- Ddah1 (dimethylarginine dimethylaminohydrolase 1)

Regulator: mmu-miR-376a-5p
